transforming growth factor beta receptor activity
Canis lupus familiaris, Gene Ontology annotations

Combining with a transforming growth factor beta (TGFbeta) and transmitting the signal from one side of the membrane to the other to initiate a change in cell activity by catalysis of the reaction: ATP protein serine = ADP + protein serine phosphate, and ATP + protein threonine = ADP + protein threonine phosphate.

Identifier: GO:0005024
Synonyms: TGF-beta receptor activity; TGFbeta receptor activity; TGFbeta-activated receptor activity; TGFbetaR; transforming growth factor beta-activated receptor activity
Parent terms: is a transmembrane receptor protein serine/threonine kinase activity
Child terms with annotated genes: transforming growth factor beta receptor activity, type I (3); transforming growth factor beta receptor activity, type II (1); transforming growth factor beta receptor activity, type III (1)
Aspect: molecular function
Evidence codes: IBA biological aspect of ancestor; IEA electronic annotation

Genes annotated directly (3):
- BMPR2 (bone morphogenetic protein receptor type 2): enables, IBA; IEA
- TGFBR3 (transforming growth factor beta receptor 3): enables, IBA; IEA
- TGFBR2 (transforming growth factor beta receptor 2): enables, IBA; IEA

Further genes annotated to more specific terms (3):
ACVR1, BMPR1A, TGFBR1
